# mmu-miR-568 (microRNA 568)

Organism: Mus musculus
Source: RegNetwork

Targets (468):
Syde2 Prss22 Dcbld1 Tulp3 Baz1a Nos2 Pum1 Phip Dusp13 Atrn Ppp1r9a Adnp Nfx1 Tbr1 Pbx3 Dhx9 Shh Wtap Mfhas1 Cnot12 Cnot6 Dmd Cntn4 Cfap20dc Frmpd4
Cenpi Snx17 Glce Kcna3 Tmem215 Cog3 Lhx8 Gabra6 Ankrd12 Whrn B2m Btbd7 Maml1 Tex21 Cdk4 Med31 Fzd7 Agap3 Crh Smad6 Prr16 Rnf152 Taok1 Csmd1 St8sia4
Nfkbia Ptprg Tceal1 H2az2 Hycc1 Pdzd2 Crebrf Suv39h2 Nectin4 Zfp740 Itgb1bp1 Yipf4 Cnot6l Scin Szrd1 Aftph Gad1 Fubp1 Chka Pappa Pla2g4a Fbxo38 Efhd2 Usp42 Nbea
Ing1 Mier3 Hspa13 Ahctf1 Cmtm6 Ppil4 Akap9 Sppl3 Osbpl8 Tcf21 Zc3h7b Slitrk5 Epc1 4930550C14Rik Dlg2 Odz2 Atp12a Cystm1 Btg1 Pcca Rras2 Spire1 Btg3 Adgra2 Nup58
Ltbp4 Rhot1 Ralyl Brd10 Ppp4r2 Snrpb Armcx4 F3 Plekha3 Tmem260 Actl6a Col13a1 Dctn6 Tshz3 Mfap2 Zfx Bdnf Alcam Nipbl Usp9x Jak1 Dag1 Gnl2 Pten Ebf3
Ppfibp2 Fosl1 Leap2 Nfat5 Trappc6b Fbxl22 Med12l Csnk1g3 Numbl Fgf14 Rc3h2 Cdh11 Asic4 Rab9 Irx3 S100a6 Inhbb Mcc Gpr83 Gm527 Epha7 Gm7334 Pcdh8 B4galt6 St18
Atg3 Lrrc40 Alg8 Ldha Boc Ptpn14 Cacna2d1 Ube2t Nfia Ccnl1 Ncoa2 Ppip5k2 Cdca7 Rbm5 Ube2e3 Rcan3 Rev3l Rfx3 Pcdh19 Ppp1r10 Gria2 Ppm1b Mir99ahg Zfp362 Tmem117
Rab18 Mrpl49 Cd40 Clpx Hdac1 Gabpa Sp9 Gldc Rab6b Gata6 Egr1 Tmem80 Prrx1 Zmat1 Btf3l4 Ca1 Nlgn1 Fgfr2 Tmem39a Hbs1l Fst Elovl5 Pdgfra Leo1 Mospd2
Cd247 Kat6b Pck1 Ppp1r8 D030056L22Rik Aspa Bicd2 Adam10 Ttbk2 Dusp2 Hoxa1 Ebf1 Cfap44 Tnks2 Adamts15 Hspd1 Mphosph6 Slc17a6 Mstn Xrcc4 Serpinc1 Zbtb2 Jph4 Postn Nanos1
Jak2 Prpf4b Phf21a Klf6 BC023829 Nsd3 Lrp6 Fam117b Pcdh10 Crybg2 Csnk2a1 Adgrb3 Cul4b Gabpb2 Zfp64 Chmp4b Adamts1 Ncoa1 Crb3 Capn12 Dnajc8 Rnf145 Ptf1a Il20 Irf1
Zfp704 Pias3 Tmem106b Cers4 Arf6 Elavl2 Eif4enif1 Hoxa10 Arid1b Vezf1 Grn Elmod2 Slc2a1 Ngf Zfp462 Ccdc81 Pde4dip Chmp7 Tmem158 Nr1h4 Ubap2 Gnaq Wsb1 Dazl Dusp1
Fbxo33 Hibadh Onecut2 Tead1 Hlf Snx1 Gad2 Tshz1 Mbtd1 Yy1 Zbtb49 Fbxo3 Sema6d Rock2 Hap1 Dpy19l1 Ubr1 Svil Fem1c Pde1c Nin Stag2 Ahsa2 Fgf4 Atp1b4
Fgfrl1 Cadm4 Esrrg Brwd3 Pus7 Sp3 Sox30 Dnajc13 Rassf8 Ctbp2 Kmt2b Gabrb2 Cadm2 Rapgefl1 Atp11a Stag1 Dlg3 Smarca1 Bmpr1b Nup188 Stambpl1 Dclk1 Trappc8 Rnf139 Rbm27
Slc35d3 BC094916 Zmynd11 Kdm4c Elmo2 Neurod1 Zfp638 Mga Hgf Grm8 Vamp2 Sertad2 Fam13c Cysltr1 Gle1 Cers5 Fbn2 Snai2 Glipr1l2 Paxbp1 E2f8 Tcf7l2 Gjc1 Dhx40 Ppp1cc
Txndc11 Acyp2 Xtbd1 Pla2g10 Grin2b Pdcd2l Zfp933 Fgd4 Prkci Bnip2 Cdkn1c Gclc Cklf Palmd Gata3 Carmil1 Gpc6 Cldn7 Ets1 Irf2 Rtn4 Zfp513 Ints6l Cyp20a1 Gsk3b
Uncx Tead2 Secisbp2l Ublcp1 Maml2 Crk Fgf18 Tubgcp3 Pals2 Dmrta2 Nfatc3 Enpp2 Tjp1 Bacc1 Tor2a Prdm1 Hectd2 Arrdc3 Id2 Pde3a Rcan2 Nalf1 Dennd4a Anp32a Snx2
Arid2 Mrpl44 Mycbp Bmp2 Sh3bp5 Eif5 Mcl1 Lzic Dusp19 Nr1d2 Slc72a1 4921524J17Rik Sox9 Mfsd2a Lrrtm2 Kmt2e Dnajc25 Snap25 Ccna1 Glyr1 Rai1 Cep192 C330024D21Rik R3hdm2 Lcorl
Phldb2 Zdhhc5 Rnf214 Gpatch2 Smpdl3a Msl1 Efna1 Prdm16 Rlf Qki Snx14 Sf3b3 Herpud1 Fhod3 Scyl1 Gabra4 Rac3 AF529169 Mybl1 Jade1 Mnx1 Zfp36 Slc41a1 Foxd3 Arid1a
Cops2 Gopc Gsx2 Reep4 Syncrip Nek7 Ubr3 Kcnh5 Mtf1 Abcg4 Hmgn5 Cnot2 Spryd3 Ubqln2 Ankrd22 Ring1 Zfp711 Cenpe
